Organism: Mus musculus
Source: MSigDB 2026.2.Mm, Mammalian Phenotype Ontology

Members (7):
Chrna7, Ecpas, Grm2, Iqsec2, Kcnt1, Vps54, Zdhhc3

Gene list: MP_ABNORMAL_GABAERGIC_NEURON_PHYSIOLOGY
any functional anomaly of the neurons that utilize gamma-aminobutyric acid as a neurotransmitter
Exact source: MP:0011987
